instability
Homo sapiens, Harmonizome dataset GeneRIF Biological Term Annotations

Set type: biological term
Association: gene-biological term associations from literature-supported statements describing functions of genes
Measurement: association by literature curation

Genes (447):
MDM2, ST8SIA1, SLC6A4, CTSL, VMP1, PMP22, SCNN1A, TPM1, MAP4, HADHA, ARID1A, MAK, ATXN10, BRCA1, APOL6, BIRC2, APOBEC3B, RUNX3, FXN, SMARCAL1, FRA6E, LRRK2, ZFP36, CTCF, HBE1,
CHI3L1, SRC, SPINK7, PCNA, UFD1, MSH3, RAD51, HERC3, DAXX, TTR, MUC5AC, CCSER1, REV3L, TAF1B, NIPBL, HDAC6, TGFBR2, MTHFR, SERPINA1, FLCN, TP53AIP1, NF2, PARK7, RPRM, EP300,
TAL1, CASP5, ADAMTS4, TP53BP1, ATM, CDKN2A, CHEK1, ATR, CFTR, SFRP1, PDGFRA, CDC14B, SERPINE1, MEOX1, FABP4, MAD2L1, FOSL1, IGF1, FOXO3, COPD, SIRT1, FEN1, B2M, FOXM1, OPA1,
EXO1, FMR1, CDC25B, RPS6KB1, CTNNB1, E2F1, MYBL2, XPC, CHFR, BCL10, POLG, CD28, ABCG2, PARPBP, TERF1, HDAC2, HMGB1, MMP9, DHFR, IGFBP3, RS1, CLU, YAP1, PDS5B, MMP7,
KMT2C, CHUK, CRP, ABL1, SETD7, XRCC1, TARBP2, APOE, DNMT3B, P2RX7, HBA1, PARP14, CASP1, TYMS, ACVR2A, LIG1, VHL, HNRNPD, GLI2, FLI1, TFAP2A, STMN1, MAPK14, POLK, HLA-C,
BTG3, LATS1, CDKN1A, PON1, HMGA2, CDX2, CTLA4, CAVIN1, RNF213, SPG11, PALB2, TMEM158, MMP14, CD40LG, WNT5A, MLH1, SUV39H1, ID1, RECQL, FLT3, USH1C, MSH2, FERMT2, SMARCC2, ITGB8,
PTTG1, MUTYH, SGO1, DDB1, WRN, MET, DMC1, BAK1, PAX8, HLTF, CROCC, PML, PCNX2, HSD17B4, MIF, CDC25C, WWOX, EPHX1, MIR155, ARF6, PLEC, BIRC5, SCNN1B, FHIT, UBR5,
CDK12, FBXW7, HAAO, ATRX, GADD45A, CYP2E1, CTNND1, TPH2, GCDH, ZEB2, TOP3A, MIR34A, CRYAB, KLHDC8B, VEGFA, PROM1, TERC, NPM1, MGMT, MIR150, PRDM2, CDC7, JAK2, NTRK1, UBE2Q1,
NFE2L2, BSG, MPO, DNMT1, NHEJ1, XIAP, SMC1A, RB1, RAD17, HLA-A, FOLR1, GCK, KRAS, GAN, CCND1, ADAMTS13, ALOX5, CIDEA, CXCR4, ALOX5AP, SERPINA12, G6PD, JUP, CKM, STAG3,
TIMM17A, SPRTN, CDK4, ATXN7, XRCC5, NPLOC4, NBN, DFFA, MARCKSP1, MUS81, RNF168, ESR1, RSF1, MTA1, TNFRSF11B, CHEK2, PCK1, GSTT1, EGFR, LAMTOR5, MIR34C, HERC2, BRCA2, THOC1, MIR21,
FIP1L1, RNF20, SMAP1, SETD1B, EPHB2, TWIST1, VPS13A, ZNF365, ADAM15, HIF1A, TIMELESS, GBA1, SCNN1G, XRCC4, RPA1, TERT, ZBTB24, MSH6, EWSR1, DNM2, MMP1, S100A12, TERF2, COPS2, F13A1,
KRT20, TCF7L2, NEWENTRY, SMAD4, PMS2, INPP5E, POLB, LTA4H, SYK, POLH, MRE11, GHRL, BUB1B, MYC, NUP98, CDT1, EZH2, RXFP3, CHAF1A, RTP3, TNNT1, RMRP, HNF1A, CDKN1B, POLQ,
CAPG, TP53, MAPKAPK2, NEK2, PIK3CA, RNF40, NUCLEOLIN, COCH, CD5, MAPK1, MECOM, PRKDC, PAXIP1, MKI67, SOD1, RECQL5, RALGAPB, UBE4B, MMP8, CD4, AICDA, MCAM, FANCD2, IL17A, REV1,
MAPT, RBBP8, AURKA, HAS1, DPYD, LOC390998, SMN2, AMIGO2, PRNP, DDIT3, CCNB1, BDNF, ABCC8, KCNJ8, UVRAG, BOP1, FANCA, PRDM9, HADHB, FASLG, RNF8, SMARCB1, CCKBR, CDC73, TNF,
REST, TLR7, HRH4, SNAI1, TFAM, MYH7, YY1, YBX1, IGF2R, VPS35, MCM3AP, MAD2L1BP, PTGS2, DES, POT1, WAPL, POLL, UXS1, ASTE1, EGR1, FOXP3, UBD, PIK3CG, AR, CCNE2,
APC, DMPK, NABP2, NCOR2, HRAS, CDH1, PAPPA, TRIP12, APEX1, NME1, BCL2, VCP, USP7, BLM, L3MBTL1, PTGER2, DERL1, BRAF, NEK7, CPB2, PLIN2, ABCB1, CCNE1, HTT, STC1,
PPP6C, PRDX1, DMD, AURKB, BAX, DUSP4, CDH2, TRIM36, TREX2, CDK6, IL6, SPTAN1, IL7, SMC3, NEFL, CYP11A1, AKT1, PTEN, MIR186, KAT2B, TYR, XRCC6, VAMP7, AXIN2, RAD50,
PLA2G7, UIMC1, ATXN3, BCR, MYH11, KIT, ATAD5, ERBB2, POU5F1, YWHAG, DIO2, TGFB1, MALT1, ATP2C1, FAN1, NINL, MCTS1, NAT2, MAPRE3, CDC25A, ADM, LEP
